Set: RELT
Organism: Homo sapiens
Source: Harmonizome dataset Pathway Commons Protein-Protein Interactions
Set type: interacting protein
Association: protein-protein associations from low-throughput or high-throughput protein-protein interaction data
Measurement: association by data aggregation
RELT tumor necrosis factor receptor. The protein encoded by this gene is a member of the TNF-receptor superfamily. This receptor is especially abundant in hematologic tissues. It has been shown to activate the NF-kappaB pathway and selectively bind TNF receptor-associated factor 1 (TRAF1). This receptor is capable of stimulating T-cell proliferation in the presence of CD3 signaling, which suggests its regulatory role in immune response. Two alternatively spliced transcript variants of this gene encoding the same protein have been reported. [provided by RefSeq, Jul 2008] (NCBI Entrez Gene Database, 84957)
Link: http://www.ncbi.nlm.nih.gov/gene/84957

Genes (3):
- RELL1 (RELT like 1)
- STK39 (serine/threonine kinase 39)
- TRAF1 (TNF receptor associated factor 1)
